Organism: Mus musculus
Source: singleCellBase
Tissue: Brain

Markers, PMID 32336197 (5):
Il10ra, Rac1, Fasl, Mfge8, Mafb

Cell type: Efferocytosis, Brain
Papers: Regulatory T Cells License Macrophage Pro-Resolving Functions During Atherosclerosis Regression
